Organism: Mus musculus
Source: miEAA, miRTarBase mature

microRNAs (2):
- mmu-miR-324-3p
- mmu-miR-149-5p

microRNA set: Mtch1
